ClinVar Gene-Phenotype Associations
Organism: Homo sapiens
Source: Harmonizome
SNP-phenotype associations curated by ClinVar users from various sources

AMELOGENESIS IMPERFECTA, TYPE IH: ITGB6
Epileptic encephalopathy, early infantile, 25: SLC13A5
Bardet-Biedl syndrome 6: MKKS
Hermansky-Pudlak syndrome 9: BLOC1S6
Frank Ter Haar syndrome: SH3PXD2B
Congenital dyserythropoietic anemia, type II: SEC23B
  Congenital dyserythropoietic anemia type II (CDA II) is the most common form of CDA (see this term) characterized by anemia, jaundice and splenomegaly and often leading to liver iron overload and gallstones. (Orphanet Rare Disease Ontology, Orphanet_98873)
Retinal dystrophy, iris coloboma, and comedogenic acne syndrome: RBP4
Peripheral neuropathy, myopathy, hoarseness, and hearing loss: MYH14
Wieacker syndrome: ZC4H2
Mycobacterial and viral infections, susceptibility to, autosomal recessive: STAT1
Epileptic encephalopathy, early infantile, 24: HCN1
Vitamin k-dependent clotting factors, combined deficiency of, 1: GGCX
Premature coronary artery disease: SELP
Cutaneous telangiectasia and cancer syndrome, familial: ATR
LONG QT SYNDROME 14: CALM1
Generalized arterial calcification of infancy 2: ABCC6
Intrinsic factor deficiency: CBLIF
Complete combined 17-alpha-hydroxylase/17,20-lyase deficiency: CYP17A1
Complement component 9 deficiency: C9
  NT MGI. (Human Disease Ontology, DOID_0060303)
Peroxisome biogenesis disorder 3A: PEX12
BRCA1 and BRCA2 Hereditary Breast and Ovarian Cancer: BRCA1, BRCA2
Hermansky-Pudlak syndrome 5: HPS5
Combined oxidative phosphorylation deficiency 14: FARS2
2,4-Dienoyl-CoA reductase deficiency: NADK2
Glycogen storage disease IXd: PHKA1
Severe congenital neutropenia 3, autosomal recessive: HAX1
Incontinentia pigmenti syndrome: IKBKG
Central core disease: RYR1
  OMIM mapping confirmed by DO. [SN]. (Human Disease Ontology, DOID_3529)
CONGENITAL HEART DEFECTS, MULTIPLE TYPES, 1, X-LINKED: ZIC3
Bleeding disorder, platelet-type, 19: PRKACG
